Gene list: MCF7 Unclassified N4 30609389
Species: Homo sapiens
Database: Enrichr library SubCell BarCode
Set type: proteins located in a subcellular compartment
Resource: http://www.subcellbarcode.org/

Genes (19):
CCDC149, HEXB, IQCC, MANF, UPP1, POLM, POGLUT2, TLE5, RACK1, PER1, FKBP9, TIAL1, NOPCHAP1, SERPINH1, GPBP1L1, CNPY4, SIRAL1, MEIS2, ID1
